# grpr

Organism: Homo sapiens
Source: Harmonizome dataset GeneRIF Biological Term Annotations
Set type: biological term
Association: gene-biological term associations from literature-supported statements describing functions of genes
Measurement: association by literature curation

gastrin-releasing peptide receptor. Gastrin-releasing peptide (GRP) regulates numerous functions of the gastrointestinal and central nervous systems, including release of gastrointestinal hormones, smooth muscle cell contraction, and epithelial cell proliferation and is a potent mitogen for neoplastic tissues. The effects of GRP are mediated through the gastrin-releasing peptide receptor. This receptor is a glycosylated, 7-transmembrane G-protein coupled receptor that activates the phospholipase C signaling pathway. The receptor is aberrantly expressed in numerous cancers such as those of the lung, colon, and prostate. An individual with autism and multiple exostoses was found to have a balanced translocation between chromosome 8 and a chromosome X breakpoint located within the gastrin-releasing peptide receptor gene. [provided by RefSeq, Jul 2008] (NCBI Entrez Gene Database, 2925)

Genes (7):
CBX1, TACR1, EGFR, GRPR, CREB1, TLR4, GRP
